microRNA set: tube morphogenesis
Species: Homo sapiens
Database: miEAA, miRPathDB GO Biological process mature

microRNAs (90):
hsa-let-7a-5p hsa-miR-1-3p hsa-miR-101-3p hsa-miR-1181 hsa-miR-124-3p hsa-miR-125a-5p hsa-miR-125b-5p hsa-miR-126-3p hsa-miR-127-3p hsa-miR-128-3p hsa-miR-130a-3p hsa-miR-130b-3p hsa-miR-132-3p hsa-miR-133a-3p hsa-miR-133b hsa-miR-135a-5p hsa-miR-135b-5p hsa-miR-138-5p hsa-miR-140-5p hsa-miR-141-3p hsa-miR-143-3p hsa-miR-144-3p hsa-miR-145-5p hsa-miR-146a-5p hsa-miR-1471
hsa-miR-148a-3p hsa-miR-148b-3p hsa-miR-152-3p hsa-miR-153-3p hsa-miR-155-5p hsa-miR-181a-5p hsa-miR-182-5p hsa-miR-184 hsa-miR-185-5p hsa-miR-18a-5p hsa-miR-196a-5p hsa-miR-196b-5p hsa-miR-199a-3p hsa-miR-199a-5p hsa-miR-199b-5p hsa-miR-19a-3p hsa-miR-19b-3p hsa-miR-200a-3p hsa-miR-200b-3p hsa-miR-200c-3p hsa-miR-203a-3p hsa-miR-203a-5p hsa-miR-204-5p hsa-miR-205-5p hsa-miR-206
hsa-miR-21-5p hsa-miR-210-3p hsa-miR-212-3p hsa-miR-218-5p hsa-miR-219a-5p hsa-miR-22-3p hsa-miR-221-3p hsa-miR-223-3p hsa-miR-224-5p hsa-miR-2277-3p hsa-miR-26a-5p hsa-miR-27a-3p hsa-miR-27b-3p hsa-miR-296-5p hsa-miR-29a-3p hsa-miR-29b-3p hsa-miR-29c-3p hsa-miR-300 hsa-miR-30a-3p hsa-miR-30b-5p hsa-miR-30c-5p hsa-miR-31-5p hsa-miR-326 hsa-miR-335-5p hsa-miR-33b-5p
hsa-miR-34a-3p hsa-miR-34a-5p hsa-miR-3618 hsa-miR-381-3p hsa-miR-422a hsa-miR-429 hsa-miR-451a hsa-miR-452-5p hsa-miR-4667-5p hsa-miR-4700-5p hsa-miR-4791 hsa-miR-8089 hsa-miR-9-5p hsa-miR-92a-1-5p hsa-miR-96-5p
